positive regulation of low-density lipoprotein particle clearance (GO:1905581)
Mus musculus, miEAA, GO Annotations indirect mature

microRNAs (2):
mmu-miR-124-3p, mmu-miR-34a-5p
